Organism: Caenorhabditis elegans
Source: Alliance of Genome Resources disease annotations
Evidence codes: IEA electronic annotation

Associated genes (5):
- T07D3.4 (Nucleotidyltransferase family protein;W02B3.4-like N-terminal domain-containing protein): implicated via orthology, IEA based on FKTN (Hsa)
- Y22D7AL.11 (W02B3.4-like N-terminal domain-containing protein): implicated via orthology, IEA based on FKTN (Hsa)
- W02B3.7 (uncharacterized protein): implicated via orthology, IEA based on FKTN (Hsa)
- T07A5.1 (uncharacterized protein): implicated via orthology, IEA based on FKTN (Hsa)
- W02B3.4 (uncharacterized protein): implicated via orthology, IEA based on FKTN (Hsa)

Disease: muscular dystrophy-dystroglycanopathy type B4
A muscular dystrophy-dystroglycanopathy type B characterized by muscular dystropy resulting from impaired glycosylation of dystroglycan in the absence of intellectual impairment that has material basis in homozygous or compound heterozygous mutation in the FKTN gene on chromosome 9q31.2.
Identifier: DOID:0112379
Synonyms: congenital muscular dystrophy-dystroglycanopathy without impaired intellectual development, type B4; congenital muscular dystrophy, FKTN-related; MDDGB4; MUSCULAR DYSTROPHY-DYSTROGLYCANOPATHY (CONGENITAL WITHOUT INTELLECTUAL DISABILITY), TYPE B4; muscular dystrophy-dystroglycanopathy (congenital without mental retardation), type B, 4
Parent terms: is a autosomal recessive disease; is a muscular dystrophy-dystroglycanopathy type B
